# error-prone translesion synthesis

Organism: Candida parapsilosis CDC317
Source: Gene Ontology annotations
Aspect: biological process
Evidence codes: IEA electronic annotation

The conversion of DNA-damage induced single-stranded gaps into large molecular weight DNA after replication by using a specialized DNA polymerase or replication complex to insert a defined nucleotide across the lesion. This process does not remove the replication-blocking lesions and causes an increase in the endogenous mutation level. For example, in E. coli, a low fidelity DNA polymerase, pol V, copies lesions that block replication fork progress. This produces mutations specifically targeted to DNA template damage sites, but it can also produce mutations at undamaged sites.

Genes annotated directly (1):
- POL30 (proliferating cell nuclear antigen): acts upstream of or within, IEA

Identifier: GO:0042276
Synonyms: mutagenic PRR
Parent terms: is a translesion synthesis
